Organism: Sus scrofa
Source: Gene Ontology annotations
Aspect: molecular function
Evidence codes: IEA electronic annotation

Genes annotated directly: enables, IEA (4):
CKB, CKM, CKMT1A, CKMT2

Further genes annotated to more specific terms (5):
NME1, NME4, NME3, NME6, NME2

GO term: phosphotransferase activity, nitrogenous group as acceptor
Catalysis of the transfer of a phosphorus-containing group from one compound (donor) to a nitrogenous group (acceptor).
Identifier: GO:0016775
Parent terms: is a transferase activity, transferring phosphorus-containing groups
Child terms with annotated genes: creatine kinase activity (4); protein histidine kinase activity (5)
